Organism: Rattus norvegicus
Source: Rat Genome Database disease ontology annotations
Evidence codes: ISO sequence orthology

Genes annotated directly (7):
- Bap1 (BRCA1 associated deubiquitinase 1): ISO from CTD PMID:25231345
- Hmga2 (high mobility group AT-hook 2): ISO PMID:7606786
- Kmt2a (lysine methyltransferase 2A): ISO from ClinVar PMID:25741868
- Pik3ca (phosphatidylinositol-4,5-bisphosphate 3-kinase, catalytic subunit alpha): ISO from ClinVar PMID:15016963
- Pten (phosphatase and tensin homolog): ISO from CTD PMID:9286463
- Satb2 (SATB homeobox 2): ISO from ClinVar PMID:25741868
- Spred1 (sprouty-related, EVH1 domain containing 1): ISO from ClinVar PMID:17704776

Further genes annotated to more specific terms (4):
- Plag1 (PLAG1 zinc finger)
- Gna11 (G protein subunit alpha 11)
- Zdbf2 (zinc finger, DBF-type containing 2)
- Pik3r1 (phosphoinositide-3-kinase regulatory subunit 1)

Disease: lipoma
A cell type benign neoplasm that is composed of lipocytes.
Identifier: DOID:3315
Synonyms: atypical lipoma; atypical lipomas; benign lipomatous tumor; benign tumor of adipose tissue; Fatty Tumor; Hibernoma
Parent terms: is a cell type benign neoplasm; is a connective tissue benign neoplasm; is a Adipose Tissue Neoplasms
Child terms with annotated genes: CLOVES syndrome (3); Nasopalpebral Lipoma Coloboma Syndrome (1); Lipoblastoma (1)
